Organism: Homo sapiens
Source: Alliance of Genome Resources disease annotations
Evidence codes: IAGP association of genotype and phenotype; IEA electronic annotation

Associated genes (1):
- KIF7 (kinesin family member 7): implicated via orthology, IEA based on Kif7 (Mmu) | implicated, IAGP PMID:21552264; IAGP PMID:23125460; IAGP

Disease: acrocallosal syndrome
A syndrome that is an autosomal recessive disorder, which is characterized by corpus callosum agenesis, polydactyly, multiple dysmorphic features, motor and mental retardation.
Identifier: DOID:9250
Synonyms: ACLS; acrocallosal syndromes; acrocallosal syndrome, Schinzel type; hallux duplication, postaxial polydactyly, and absence of corpus callosum; Schinzel acrocallosal syndrome; Schinzel syndrome 1
Parent terms: is a digenic disease; is a syndrome; is a Agenesis of Corpus Callosum
